Sash1
Mus musculus, miEAA, miRTarBase mature

microRNAs (6):
mmu-miR-149-5p, mmu-miR-181a-5p, mmu-miR-338-5p, mmu-miR-466f-3p, mmu-miR-590-3p, mmu-miR-693-3p
